Organism: Homo sapiens
Source: Enrichr library PFOCR Pathways 2023
Set type: genes read from a pathway figure of a published paper
Resource: https://pfocr.wikipathways.org/

Genes (19):
- BUB3 (BUB3 mitotic checkpoint protein)
- CDC25A (cell division cycle 25A)
- CDC6 (cell division cycle 6)
- CDC7 (cell division cycle 7)
- CDK1 (cyclin dependent kinase 1)
- CDK2 (cyclin dependent kinase 2)
- CDK7 (cyclin dependent kinase 7)
- DBF4 (DBF4-CDC7 kinase regulatory subunit)
- E2F1 (E2F transcription factor 1)
- E2F4 (E2F transcription factor 4)
- MYT1 (myelin transcription factor 1)
- ORC3 (origin recognition complex subunit 3)
- PCNA (proliferating cell nuclear antigen)
- RAD21 (RAD21 cohesin complex component)
- SKP2 (S-phase kinase associated protein 2)
- SMAD2 (SMAD family member 2)
- SMAD3 (SMAD family member 3)
- SMAD4 (SMAD family member 4)
- SMC3 (structural maintenance of chromosomes 3)

Gene list: PMC6259838 F1
Study: PMC6259838
